Phenotype: decreased histone H3-T3 phosphorylation during vegetative growth
Species: Schizosaccharomyces pombe
Database: PomBase single-locus phenotype annotations
Description: A cellular process phenotype observed in the vegetative growth phase of the life cycle in which phosphorylation of threonine at position 3 of histone H3 is decreased.
Identifier: FYPO:0006598
Synonyms: decreased histone H3 phosphorylation at T3 during vegetative growth; decreased histone H3T3 phosphorylation during vegetative growth; reduced histone H3-T3 phosphorylation during vegetative growth
Parent terms: is a abnormal histone phosphorylation during vegetative growth

Genes whose perturbation gives this phenotype (2):
- hrk1 (haspin-like kinase Hrk1): hrk1-pim (amino_acid_mutation, Not assayed or wild type, Co-immunoprecipitation experiment) PMID:28343969
- pds5 (sister chromatid cohesion factor Pds5): pds5-him (amino_acid_mutation, Not assayed or wild type, Co-immunoprecipitation experiment) PMID:28343969
